# Decreased number of peripheral myelinated nerve fibers

Organism: Homo sapiens
Source: DisGeNET, all sources
Class: Finding

Score 0.1 to 0.3 (28):
- KIF1A (kinesin family member 1A)
- DNM2 (dynamin 2)
- DNMT1 (DNA methyltransferase 1)
- EGR2 (early growth response 2)
- GJB1 (gap junction protein beta 1)
- LMNA (lamin A/C)
- MPV17 (mitochondrial inner membrane protein MPV17)
- MPZ (myelin protein zero)
- NEFL (neurofilament light chain)
- PMP22 (peripheral myelin protein 22)
- SCN9A (sodium voltage-gated channel alpha subunit 9)
- RAB7A (RAB7A, member RAS oncogene family)
- GAN (gigaxonin)
- MFN2 (mitofusin 2)
- TFG (trafficking from ER to golgi regulator)
- KIF1B (kinesin family member 1B)
- TRIM2 (tripartite motif containing 2)
- FLRT1 (fibronectin leucine rich transmembrane protein 1)
- DHH (desert hedgehog signaling molecule)
- GDAP1 (ganglioside induced differentiation associated protein 1)
- RETREG1 (reticulophagy regulator 1)
- JPH1 (junctophilin 1)
- PRX (periaxin)
- KLC2 (kinesin light chain 2)
- WNK1 (WNK lysine deficient protein kinase 1)
- SPG11 (SPG11 vesicle trafficking associated, spatacsin)
- SBF2 (SET binding factor 2)
- FGD4 (FYVE, RhoGEF and PH domain containing 4)

UMLS: C1858285
